positive regulation of microtubule nucleation (GO:0090063)
Homo sapiens, miEAA, GO Annotations indirect mature

microRNAs (239):
hsa-let-7a-5p, hsa-let-7b-5p, hsa-miR-103a-3p, hsa-miR-106a-5p, hsa-miR-106b-5p, hsa-miR-10a-5p, hsa-miR-10b-5p, hsa-miR-122-5p, hsa-miR-1226-3p, hsa-miR-1233-3p, hsa-miR-124-3p, hsa-miR-1245a, hsa-miR-1250-3p, hsa-miR-1252-5p, hsa-miR-1253, hsa-miR-125a-3p, hsa-miR-125b-5p, hsa-miR-1270, hsa-miR-1276, hsa-miR-1286, hsa-miR-1292-5p, hsa-miR-1296-5p, hsa-miR-1297, hsa-miR-130a-3p, hsa-miR-130b-3p,
hsa-miR-130b-5p, hsa-miR-132-3p, hsa-miR-138-1-3p, hsa-miR-139-5p, hsa-miR-142-3p, hsa-miR-146a-5p, hsa-miR-146b-5p, hsa-miR-148b-3p, hsa-miR-149-5p, hsa-miR-155-5p, hsa-miR-15a-5p, hsa-miR-15b-5p, hsa-miR-16-5p, hsa-miR-17-5p, hsa-miR-181a-5p, hsa-miR-181b-5p, hsa-miR-181c-5p, hsa-miR-181d-5p, hsa-miR-183-5p, hsa-miR-186-5p, hsa-miR-18a-3p, hsa-miR-18a-5p, hsa-miR-193b-3p, hsa-miR-195-5p, hsa-miR-197-3p,
hsa-miR-199a-3p, hsa-miR-199a-5p, hsa-miR-19a-3p, hsa-miR-19b-3p, hsa-miR-20a-5p, hsa-miR-20b-5p, hsa-miR-21-5p, hsa-miR-212-3p, hsa-miR-216a-5p, hsa-miR-22-3p, hsa-miR-221-3p, hsa-miR-223-5p, hsa-miR-2278, hsa-miR-25-3p, hsa-miR-26a-5p, hsa-miR-26b-5p, hsa-miR-296-3p, hsa-miR-30a-3p, hsa-miR-30c-5p, hsa-miR-30d-5p, hsa-miR-3121-3p, hsa-miR-3121-5p, hsa-miR-3133, hsa-miR-3140-3p, hsa-miR-3156-3p,
hsa-miR-3160-3p, hsa-miR-3162-3p, hsa-miR-3163, hsa-miR-3173-3p, hsa-miR-320a-3p, hsa-miR-324-3p, hsa-miR-324-5p, hsa-miR-326, hsa-miR-328-3p, hsa-miR-330-5p, hsa-miR-331-3p, hsa-miR-335-5p, hsa-miR-339-5p, hsa-miR-340-5p, hsa-miR-34a-5p, hsa-miR-34b-3p, hsa-miR-34c-5p, hsa-miR-361-5p, hsa-miR-3613-3p, hsa-miR-3614-3p, hsa-miR-3618, hsa-miR-3667-3p, hsa-miR-3674, hsa-miR-377-3p, hsa-miR-378a-3p,
hsa-miR-378a-5p, hsa-miR-3976, hsa-miR-423-3p, hsa-miR-423-5p, hsa-miR-424-5p, hsa-miR-425-3p, hsa-miR-4255, hsa-miR-4262, hsa-miR-4279, hsa-miR-4301, hsa-miR-4312, hsa-miR-4313, hsa-miR-432-5p, hsa-miR-4424, hsa-miR-4428, hsa-miR-4433a-3p, hsa-miR-4433b-3p, hsa-miR-4434, hsa-miR-4465, hsa-miR-4468, hsa-miR-4481, hsa-miR-4496, hsa-miR-449a, hsa-miR-449b-5p, hsa-miR-4516,
hsa-miR-452-3p, hsa-miR-4531, hsa-miR-455-3p, hsa-miR-4659a-3p, hsa-miR-4659b-3p, hsa-miR-4682, hsa-miR-4709-5p, hsa-miR-4722-5p, hsa-miR-4729, hsa-miR-4744, hsa-miR-4745-5p, hsa-miR-4794, hsa-miR-484, hsa-miR-491-5p, hsa-miR-493-3p, hsa-miR-495-3p, hsa-miR-496, hsa-miR-497-5p, hsa-miR-505-3p, hsa-miR-518a-5p, hsa-miR-5193, hsa-miR-5197-3p, hsa-miR-519a-3p, hsa-miR-519b-3p, hsa-miR-519c-3p,
hsa-miR-519d-3p, hsa-miR-520d-5p, hsa-miR-524-5p, hsa-miR-526b-3p, hsa-miR-527, hsa-miR-539-5p, hsa-miR-545-3p, hsa-miR-548ac, hsa-miR-548ae-3p, hsa-miR-548ah-3p, hsa-miR-548aj-3p, hsa-miR-548am-3p, hsa-miR-548ao-3p, hsa-miR-548aq-3p, hsa-miR-548au-3p, hsa-miR-548bb-3p, hsa-miR-548c-3p, hsa-miR-548d-3p, hsa-miR-548h-3p, hsa-miR-548j-3p, hsa-miR-548p, hsa-miR-548x-3p, hsa-miR-548z, hsa-miR-5588-3p, hsa-miR-5591-3p,
hsa-miR-5680, hsa-miR-5688, hsa-miR-5696, hsa-miR-570-3p, hsa-miR-5703, hsa-miR-579-3p, hsa-miR-582-5p, hsa-miR-595, hsa-miR-6073, hsa-miR-6126, hsa-miR-615-3p, hsa-miR-6165, hsa-miR-620, hsa-miR-627-5p, hsa-miR-6499-3p, hsa-miR-6501-3p, hsa-miR-6507-3p, hsa-miR-6511b-5p, hsa-miR-6513-3p, hsa-miR-652-3p, hsa-miR-653-5p, hsa-miR-656-5p, hsa-miR-659-3p, hsa-miR-660-3p, hsa-miR-660-5p,
hsa-miR-664a-3p, hsa-miR-664a-5p, hsa-miR-664b-3p, hsa-miR-670-3p, hsa-miR-6734-3p, hsa-miR-6735-3p, hsa-miR-6749-3p, hsa-miR-6750-5p, hsa-miR-6758-5p, hsa-miR-6788-3p, hsa-miR-6811-5p, hsa-miR-6815-5p, hsa-miR-6822-5p, hsa-miR-6838-5p, hsa-miR-6849-3p, hsa-miR-6856-5p, hsa-miR-6864-5p, hsa-miR-6865-5p, hsa-miR-6875-3p, hsa-miR-6891-5p, hsa-miR-7-1-3p, hsa-miR-7-2-3p, hsa-miR-7-5p, hsa-miR-744-5p, hsa-miR-7977,
hsa-miR-802, hsa-miR-8079, hsa-miR-8081, hsa-miR-8083, hsa-miR-873-5p, hsa-miR-877-3p, hsa-miR-892b, hsa-miR-92a-3p, hsa-miR-92b-3p, hsa-miR-93-5p, hsa-miR-937-5p, hsa-miR-940, hsa-miR-942-5p, hsa-miR-98-5p
